Transcription factor: FOXL1 (forkhead box L1)
Species: Homo sapiens
Database: ChEA3 tissue library, ovary
Content: genes co-expressed with the factor in samples of this tissue

Co-expressed genes (300):
ESM1, KRTAP4-16, TIE1, RP11-466G12.2, VIM, SMURF2, RGMB, ECSCR, RAB3B, PSMD2, CTD-2372A4.1, TNFRSF10D, SSR3, G0S2, PKIA, TGM2, BCAR3, FRMD6, AIMP1P2, CNRIP1, UAP1, MAPKAP1, POLR3G, IL13RA2, CTD-2194F4.2,
MSANTD3, ADRB2, NT5E, TMEM171, ADAMTS6, ADAMTSL1, WNT5B, RGS20, BATF3, FJX1, PLEK2, RP11-119H12.4, KRTAP2-3, PCNPP3, DLC1, RPEP1, ITGA6, RP1-305G21.1, CCDC80, LA16C-13E4.3, RP11-55J15.2, TBC1D2, MARCHF4, BUB3, RP11-125O5.2,
RP11-541M12.3, CDCA4, NEMP2, C11orf68, RP11-745A24.1, AC021106.1, ELL2, NFU1P2, DNMBP, POP1, LAMB3, VEPH1, CTB-60B18.15, CLMB, PLAU, RRAS2, KRT79, FOXD1, RP11-521A24.1, UQCRBP2, AC096921.2, SLC20A1, RPS29P22, NCEH1, RP11-270F18.2,
SETP2, RP11-345I18.1, PGM2, IL1A, RPL22L1, PEAR1, RP11-87N3.6, NTNG1, PALM2AKAP2, RGS10, RP11-441M10.1, MGLL, SH2D5, PFN1P3, CTB-60B18.6, ELK3, RP11-545J16.1, AEN, P2RY1, RP11-1070A24.1, E2F7, GPR176, KATNBL1P3, SLC35G1, EHD4,
RP11-467D10.2, TOE1, GSTO1, RPS20P15, BLID, CGB8, BAX, RP1-179N16.3, HMGB1P21, TRIM55, MB21D2, TWIST2, AP2S1, CDC42EP2, RP11-80N2.2, IQCJ-SCHIP1, SNRPCP19, REXO2, FGF5, MYEOV, PNP, FAR2, FEZ2, BMAL2, RP11-810D13.1,
CDRT15L2, BLZF2P, RP11-153F5.3, LRRC20, SLC6A15, TUBA1C, CTB-60B18.10, SUSD5, SENP3-EIF4A1, FGF1, AC098826.5, IGFBP3, MSN, TOMM34, RECQL, CDC20, ZNF367, NKX2-8, PDSS1, ADORA2B, KIF2C, SEMA7A, SLC25A32, CCNH, SNX2P2,
ENTR1, ADTRP, DLG1, RP4-803A2.2, SOX3, EBNA1BP2, RFTN1, FCF1P7, EMP1, SNX18P26, MICAL2, GNA15, UNC93B4, RP11-677M14.6, SCHIP1, AC008592.3, EDA2R, NUDT5, ZP1, CDH4, SMTN, FOSL1, RPS12P5, CRACR2A, EMP3,
APCDD1L, RBM43P1, RP11-381E24.4, RP11-792A8.3, S1PR1, SWI5, RP4-733B9.1, GAPDH, ELOCP31, SUMO2P14, RRM2B, ZNF587P1, ATP5PBP1, RAC1P7, CYCSP40, BNIP3P4, BTF3P6, B4GALT2, PLK2, RPL34P21, IL31RA, AFAP1L1, RP11-177C12.1, AXL, TMEM158,
CYP51A1P3, HDGFP1, CDV3, RP11-138H8.4, ANXA2, NOC4L, GLYATL1P2, PPIHP1, RPL12P18, UGCG, PHF19, ARMCX1, FTLP8, SLCO1B3, NIBAN2, SF3A3, UTP15, ASB1, SLC35G2, ANXA6, RP1-39G22.4, LAYN, STK17A, CGB3, RPSAP13,
RP11-384A12.1, RP11-290D2.5, NDUFA8P1, NUDT13, TEAD4, ACTRT3, PERM1, MRPL35P3, LCE2A, MCIDAS, CYCSP6, RP11-218D6.3, AC109631.1, KCNG1, OR51AB1P, WDR77, ME3, TNFAIP1, BCCIP, AC005008.3, MTND4P7, TARS1, GABBR2, FAM24B, RRS1,
LSM3P4, NTSR1, SACS, TPRKBP2, EIF3D, GDAP1, S100A16, NTF6G, EIF2S2, CHCHD2P11, RP13-685P2.7, MTND3P23, RP11-797J4.1, BUB3P1, GPRIN1, ATAD3A, FADD, RPL26, MMP16, RP11-564C24.1, BASP1, PRKACB, RP11-17G11.1, DCUN1D5, PTCHD4,
MRPL40P1, MRTO4, HMGN1P12, CCDC28A-AS1, FAM167A, GPR151, LMNB2, IFRD2, MAP4K4, MRPS6P2, DYNC1H1, MLKL, CBX3P3, WRAP53, KTI12, C10orf55, RP11-573D15.1, RP11-479G22.7, P2RX5, BAG2, CAPN2, L3HYPDH, ZNF602P, PARVB, HJURP
